isotype switching
Xenopus laevis, Gene Ontology annotations

The switching of activated B cells from IgM biosynthesis to biosynthesis of other isotypes of immunoglobulin, accomplished through a recombination process involving an intrachromosomal deletion involving switch regions that reside 5' of each constant region gene segment in the immunoglobulin heavy chain locus.

Identifier: GO:0045190
Synonyms: class switch recombination; class switching; isotype switch recombination
Parent terms: is a somatic recombination of immunoglobulin genes involved in immune response; is a B cell activation involved in immune response
Aspect: biological process
Evidence codes: ISS sequence or structural similarity

Genes annotated directly: acts upstream of or within, ISS (6):
rnf168.L, rnf8.L, batf.L, rnf8.S, nbn.L, sanbr.L
